Organism: Homo sapiens
Source: Enrichr library Reactome 2022
Set type: genes taking part in a curated pathway
Resource: https://reactome.org/download-data

Genes (21):
CBL, EPS15, GRB2, HGS, LRIG1, PTPN1, PTPN2, PTPRJ, RNMT, RPS27A, SH3GL1, SH3GL2, SH3GL3, SH3KBP1, SOS1, STAM, STAM2, UBA52, UBB, UBC, USP8

Set: Negative Regulation Of MET Activity R-HSA-6807004
